hydrolase activity, acting on carbon-nitrogen (but not peptide) bonds, in linear amides
Escherichia coli K-12, Gene Ontology annotations

Catalysis of the hydrolysis of any non-peptide carbon-nitrogen bond in a linear amide.

Identifier: GO:0016811
Parent terms: is a hydrolase activity, acting on carbon-nitrogen (but not peptide) bonds
Child terms with annotated genes: amidase activity (7); glutaminase activity (6); N-acetylglucosamine-6-phosphate deacetylase activity (1); N-acetylmuramoyl-L-alanine amidase activity (5); acetylornithine deacetylase activity (2); formyltetrahydrofolate deformylase activity (1); glutathionylspermidine amidase activity (1); succinyl-diaminopimelate desuccinylase activity (1); succinylglutamate desuccinylase activity (1); nicotinamide-nucleotide amidase activity (1); gamma-glutamyl-gamma-aminobutyrate hydrolase activity (1); chitin disaccharide deacetylase activity (1); protein deglycase activity (3); peptide deformylase activity (1); adenosine 5'-monophosphoramidase activity (1); omega-amidase activity (1); protein-glutamine glutaminase activity (1); diacetylchitobiose deacetylase activity (1); lipoamidase activity (1); para-aminobenzoyl-glutamate hydrolase activity (2); UDP-3-O-acyl-N-acetylglucosamine deacetylase activity (1); N4-acetylcytidine amidohydrolase activity (1)
Aspect: molecular function
Evidence codes: IBA biological aspect of ancestor; IDA direct assay; IEA electronic annotation

Genes annotated directly (3):
- astE (succinylglutamate desuccinylase): enables, IBA
- rutB (ureidoacrylate amidohydrolase): enables, IDA PMID:20400551; IEA
- yaiS (putative deacetylase YaiS): enables, IBA

Genes annotated directly: enables, IEA (6):
puuD rutD iaaA hchA arnD chbG

Further genes annotated to more specific terms (35):
- abgA (p-aminobenzoyl-glutamate hydrolase subunit A)
- abgB (p-aminobenzoyl-glutamate hydrolase subunit B)
- amiA (N-acetylmuramoyl-L-alanine amidase A)
- amiB (N-acetylmuramoyl-L-alanine amidase B)
- amiC (N-acetylmuramoyl-L-alanine amidase C)
- amiD (N-acetylmuramoyl-L-alanine amidase D)
- ampD (1,6-anhydro-N-acetylmuramoyl-L-alanine amidase)
- ansA (L-asparaginase 1)
- ansB (L-asparaginase 2)
- argE (acetylornithine deacetylase)
- bax (putative glycoside hydrolase Bax)
- carA (carbamoyl-phosphate synthetase small subunit)
- cheB (protein-glutamate methylesterase/protein glutamine deamidase)
- cobB (CobB-S;protein-lysine deacetylase/desuccinylase/lipoamidase)
- dapE (succinyl-diaminopimelate desuccinylase)
- def (peptide deformylase)
- flgJ (putative peptidoglycan hydrolase FlgJ)
- glsA (glutaminase 1)
- glsB (glutaminase 2)
- gss (fused glutathionylspermidine amidase/glutathionylspermidine synthetase)
- hinT (purine nucleoside phosphoramidase)
- hisH (imidazole glycerol phosphate synthase subunit HisH)
- lpxC (UDP-3-O-acyl-N-acetylglucosamine deacetylase)
- mpaA (murein tripeptide amidase A)
- nadE (NH3-dependent NAD(+) synthetase)
- nagA (N-acetylglucosamine-6-phosphate deacetylase)
- pncA (nicotinamidase)
- pncC (NMN aminohydrolase)
- purU (formyltetrahydrofolate deformylase)
- pyrG (CTP synthetase)
- yafV (2-oxoglutaramate amidase)
- yajL (protein/nucleic acid deglycase 3)
- ygeY (putative peptidase YgeY)
- yhbO (protein/nucleic acid deglycase 2)
- yqfB (N(4)-acetylcytidine amidohydrolase)
